# dorsal/ventral pattern formation (GO:0009953)

Organism: Drosophila melanogaster
Source: FlyEnrichr library GO Biological Process 2018
Set type: genes annotated to a Gene Ontology biological process

Genes (55):
ap, Axn, bai, cact, cactin, CalpA, Cbl, CrebA, cuff, cup, D, dl, Dlip3, Dll, dpp, Dr, ea, eca, Egfr, faf, fng, fs(1)K10, gd, ind, lolal,
mael, Med, Myd88, N, ndl, pAbp, pip, Pkc98E, pll, put, sax, scw, sna, snk, Spn27A, spz, sqd, srw, tkv, Tl, tsh, tub, twi, Vml, vnd,
wbl, wek, wg, wol, zen
